GO term: DNA-directed RNA polymerase complex
Species: Pseudomonas aeruginosa PAO1
Database: Gene Ontology annotations
Description: A protein complex that possesses DNA-directed RNA polymerase activity.
Identifier: GO:0000428
Parent terms: is a RNA polymerase complex
Child terms with annotated genes: cytosolic DNA-directed RNA polymerase complex (3)
Aspect: cellular component
Evidence codes: IBA biological aspect of ancestor

Genes annotated directly (1):
- rpoC (DNA-directed RNA polymerase subunit beta'): part of, IBA

Further genes annotated to more specific terms (3):
algU, rpoB, rpoZ
